GO term: glycolytic process through fructose-6-phosphate
Species: Sus scrofa
Database: Gene Ontology annotations
Description: The chemical reactions and pathways resulting in the breakdown of a monosaccharide into pyruvate, occurring through a fructose-6-phosphate intermediate, with the concomitant production of ATP and NADH.
Identifier: GO:0061615
Synonyms: glycolysis through fructose-6-phosphate
Parent terms: is a glycolytic process
Child terms with annotated genes: glycolytic process through glucose-6-phosphate (12)
Aspect: biological process
Evidence codes: IEA electronic annotation

Genes annotated directly (1):
- PFKM (phosphofructokinase, muscle): involved in, IEA

Further genes annotated to more specific terms (11):
- ENO3 (enolase 3)
- PGK1 (phosphoglycerate kinase 1)
- GPI (glucose-6-phosphate isomerase)
- ALDOA (aldolase, fructose-bisphosphate A)
- GAPDH (glyceraldehyde-3-phosphate dehydrogenase)
- PKM (pyruvate kinase M1/2)
- PGAM1 (phosphoglycerate mutase 1)
- PFKP (phosphofructokinase, platelet)
- PFKL (phosphofructokinase, liver type)
- TPI1 (triosephosphate isomerase 1)
- HK2 (hexokinase 2)
